GO term: enzyme activator activity
Species: Danio rerio
Database: Gene Ontology annotations
Description: A molecular function regulator that increases a catalytic activity.
Identifier: GO:0008047
Parent terms: is a enzyme regulator activity; is a molecular function activator activity
Child terms with annotated genes: GTPase activator activity (212); acetyltransferase activator activity (3); cyclase activator activity (4); superoxide-generating NADPH oxidase activator activity (4); peptidase activator activity (12); kinase activator activity (28); phosphatase activator activity (9); DNA polymerase processivity factor activity (1); ornithine decarboxylase activator activity (2); phosphatidylcholine-sterol O-acyltransferase activator activity (4); lipase activator activity (2); ubiquitin-protein transferase activator activity (3); nuclease activator activity (1)
Aspect: molecular function
Evidence codes: IBA biological aspect of ancestor; IEA electronic annotation; ISS sequence or structural similarity

Genes annotated directly (2):
- bcas3 (BCAS3 microtubule associated cell migration factor): enables, IBA; IEA
- wdr4 (WD repeat domain 4): enables, ISS

Genes annotated directly: enables, IEA (4):
- alox5ap (arachidonate 5-lipoxygenase activating protein)
- apoc2 (apolipoprotein C2)
- dcp1a (decapping mRNA 1A)
- ltc4s (leukotriene C4 synthase)

Genes annotated directly: enables, IBA (4):
- acbd6 (acyl-CoA binding domain containing 6)
- eed (embryonic ectoderm development)
- si:dkey-251i10.3 (si:dkey-251i10.3)
- ssbp1 (single-stranded DNA binding protein 1)

Further genes annotated to more specific terms (284):
abr, acap1, acap2a, acap3a, adap2, adrm1, agap1, agap2, agap3, agfg1a, agfg1b, alkal1, alkal2a, alkal2b, als2a, als2b, ambra1a, ambra1b, ankrd27, apoa1a, apoa1b, apoeb, arap1, arap1a, arap2,
arap3, arfgap1, arfgap2, arhgap11a, arhgap12a, arhgap12b, arhgap15, arhgap17a, arhgap17b, arhgap18, arhgap19, arhgap20, arhgap20b, arhgap21a, arhgap21b, arhgap22a, arhgap22b, arhgap23a, arhgap23b, arhgap24, arhgap25, arhgap27, arhgap27l, arhgap29a, arhgap29b,
arhgap30, arhgap31, arhgap32a, arhgap32b, arhgap33, arhgap35a, arhgap35b, arhgap36, arhgap39, arhgap40, arhgap42a, arhgap42b, arhgap44a, arhgap44b, arhgap45a, arhgap45b, arhgap46b, arhgap4b, arhgap5, arhgap9, arhgef1, asap1a, asap1b, asap2a, asap2b,
asap3, azin1a, azin1b, bada, bcl10, bcr, camk1b, ccnk, ccnt1, ccnt2a, ccnyl1, cdc20, cdk5r1b, cfap77, chn2, cks2, cwf19l1, dab2ipa, dab2ipb, dbf4b, depdc5, deptor, dlc1, dock3, dock4b,
ect2, epoa, epob, etaa1b, evi5a, evi5b, evi5l, fam13a, fam13b, fbln1, fzr1b, gapvd1, garnl3, git1, git2a, git2b, gmip, gprc5ba, grm1b, grtp1a, guca1aa, guca1ab.1, guca1ab.2, inpp5b, iqgap2,
llgl1, llgl2, mob2b, myo9aa, myo9ab, myo9b, myo9bl, naa15a, naa15b, naa25, nbn, ncf4, nf1a, nf1b, noxo1b, nrg1, nsmaf, ocrl, ophn1, parp6b, pcna, pcolce2a, pex12, phactr4a, phactr4b,
phf24, pik3r1, pik3r3b, plcd4a, ppp2r5a, ppp2r5b, ppp4r3a, prex2, psme4a, psme4b, ptpa, pycard, rab3gap1, rabep1, rabep2, rabgap1, rabgap1l, rabgef1, ralgapa1, ralgapa2, ralgapb, rangap1b, rap1gap2a, rap1gap2b, rap1gapb,
rap1gapl, rasa1a, rasa1b, rasa2, rasa3, rasa4, rasal1a, rasal2, rasal3, rgs1, rgs11, rgs12a, rgs12b, rgs14a, rgs14b, rgs17, rgs18, rgs19, rgs2, rgs7a, rgs8, rgs9a, rictora, rictorb, rin1a,
rin1b, rin2a, rin2b, rin3, rinl, rp2, sec23a, sec23b, sgsm1a, sgsm1b, sgsm2, sgsm3, sh3bp1, sh3pxd2aa, sh3pxd2b, si:ch1073-416j23.1, si:ch211-196h16.12, si:ch211-247j9.1, si:ch211-288d18.1, si:dkey-10c21.1, si:dkey-11e23.9, si:dkey-219e20.2, si:dkey-238d18.4, si:dkey-33c9.6, si:dkey-91m11.5,
si:dkeyp-19e1.3, si:dkeyp-23e4.3, si:dkeyp-92c9.2, si:dkeyp-97e7.9, sipa1, sipa1l1, sipa1l2a, sipa1l2b, sipa1l3, smap1, smcr8a, smcr8b, srgap1a, srgap2, srgap3, stard13a, stard13b, stard8, strada, stradb, stxbp5a, stxbp5l, syde2, syngap1a, syngap1b,
tab1, tagapa, tagapb, tbc1d10aa, tbc1d10ab, tbc1d10b, tbc1d10c, tbc1d12a, tbc1d12b, tbc1d14, tbc1d15, tbc1d2, tbc1d22b, tbc1d25, tbc1d5, tbc1d7, tbc1d8b, tbc1d9, tbcd, tbck, tiprl, tpx2, tsc2, unm_sa1614, usp6nl,
vps9d1, wdr20a, wdr20b, wdr48b, zgc:153345, zgc:162608, zgc:162872, zgc:63863, zmp:0000000529
